Gene set: MP:0005166 decreased susceptibility to injury
Species: Mus musculus
Database: Enrichr library MGI Mammalian Phenotype 2017
Set type: genes associated with a phenotype

Genes (60):
- Ace (angiotensin I converting enzyme)
- Adora2b (adenosine A2b receptor)
- Bid (BH3 interacting domain death agonist)
- C6 (complement component 6)
- Camk2g (calcium/calmodulin-dependent protein kinase II gamma)
- Ccr5 (C-C motif chemokine receptor 5)
- Cebpd (CCAAT/enhancer binding protein delta)
- Cfp (complement factor properdin)
- Chrnb2 (cholinergic receptor nicotinic beta 2 subunit)
- Col1a1 (collagen, type I, alpha 1)
- Cxcr3 (C-X-C motif chemokine receptor 3)
- Cr2 (complement receptor 2)
- Lbp (lipopolysaccharide binding protein)
- Epas1 (endothelial PAS domain protein 1)
- F2rl1 (F2R like trypsin receptor 1)
- Fasl (Fas ligand)
- Gpr180 (G protein-coupled receptor 180)
- Hc (hemolytic complement)
- Hprt1 (hypoxanthine phosphoribosyltransferase 1)
- Ifng (interferon gamma)
- Ighm (immunoglobulin heavy constant mu)
- Il13 (interleukin 13)
- Il1b (interleukin 1 beta)
- Il4 (interleukin 4)
- Il6 (interleukin 6)
- Itgb6 (integrin beta 6)
- Kcnn4 (potassium intermediate/small conductance calcium-activated channel, subfamily N, member 4)
- Lgals3 (lectin, galactose binding, soluble 3)
- Lif (leukemia inhibitory factor)
- Mapk9 (mitogen-activated protein kinase 9)
- Masp2 (MBL associated serine protease 2)
- Mgat5b (mannoside acetylglucosaminyltransferase 5, isoenzyme B)
- Mmp3 (matrix metallopeptidase 3)
- Mmp7 (matrix metallopeptidase 7)
- Mmp9 (matrix metallopeptidase 9)
- Mylk (myosin, light polypeptide kinase)
- Nampt (nicotinamide phosphoribosyltransferase)
- Ndrg2 (N-myc downstream regulated gene 2)
- Nol3 (nucleolar protein 3 (apoptosis repressor with CARD domain))
- Nos1 (nitric oxide synthase 1, neuronal)
- Nos2 (nitric oxide synthase 2, inducible)
- Parp1 (poly (ADP-ribose) polymerase family, member 1)
- Pld1 (phospholipase D1)
- Postn (periostin, osteoblast specific factor)
- Ppp3cb (protein phosphatase 3, catalytic subunit, beta isoform)
- Ptgs2 (prostaglandin-endoperoxide synthase 2)
- Rasal3 (RAS protein activator like 3)
- Retnlb (resistin like beta)
- Rnf213 (ring finger protein 213)
- Setd7 (SET domain containing (lysine methyltransferase) 7)
- Slc34a2 (solute carrier family 34 (sodium phosphate), member 2)
- Smad3 (SMAD family member 3)
- Sorcs2 (sortilin-related VPS10 domain containing receptor 2)
- Tgm2 (transglutaminase 2, C polypeptide)
- Ticam1 (TIR domain containing adaptor molecule 1)
- Tlr4 (toll-like receptor 4)
- Trem1 (triggering receptor expressed on myeloid cells 1)
- Trpv4 (transient receptor potential cation channel, subfamily V, member 4)
- Uaca (uveal autoantigen with coiled-coil domains and ankyrin repeats)
- Wwtr1 (WW domain containing transcription regulator 1)
